Gene list: cation-transporting ATPase complex
Species: Homo sapiens
Database: Harmonizome dataset GO Cellular Component Annotations 2025
Description: Protein complex that carries out the reaction: ATP + H2O + cation(out) = ADP + phosphate + cation(in). (Gene Ontology, GO_0090533)
Link: http://amigo.geneontology.org/amigo/term/GO:0090533
Set type: cellular component
Association: gene-cellular component associations from curated gene annotations
Measurement: association by literature curation

Genes (31):
ABCC8, ABCC9, ATP12A, ATP1A2, ATP1A3, ATP1A4, ATP1B1, ATP1B2, ATP1B3, ATP2A2, ATP4A, ATP4B, ATP6AP1, ATP6AP2, ATP6V0A1, ATP6V0A2, ATP6V0A4, ATP6V0B, ATP6V0C, ATP6V1A, ATP6V1D, ATP6V1F, ATP6V1H, FXYD1, FXYD2,
FXYD4, KCNJ8, PLN, RNASEK, SLC9A1, TCIRG1
